microRNA set: GO2000145 regulation of cell motility
Species: Homo sapiens
Database: miEAA, miRWalk GO mature

microRNAs (57):
hsa-miR-24-3p, hsa-miR-34b-5p, hsa-let-7b-5p, hsa-miR-22-3p, hsa-miR-146a-5p, hsa-miR-26a-5p, hsa-miR-34a-5p, hsa-miR-149-5p, hsa-miR-92a-3p, hsa-miR-148b-3p, hsa-miR-16-5p, hsa-miR-23b-3p, hsa-miR-140-3p, hsa-miR-203a-3p, hsa-miR-26b-5p, hsa-miR-137-3p, hsa-miR-103a-3p, hsa-miR-186-5p, hsa-miR-195-5p, hsa-let-7a-5p, hsa-miR-1303, hsa-miR-191-5p, hsa-miR-342-3p, hsa-miR-193b-3p, hsa-miR-335-5p,
hsa-miR-192-5p, hsa-miR-15a-5p, hsa-miR-107, hsa-miR-449a, hsa-miR-138-5p, hsa-miR-449b-5p, hsa-miR-129-5p, hsa-miR-424-5p, hsa-miR-29b-3p, hsa-miR-212-3p, hsa-miR-615-3p, hsa-miR-155-5p, hsa-miR-124-3p, hsa-miR-30a-5p, hsa-miR-30a-3p, hsa-miR-215-5p, hsa-miR-185-5p, hsa-miR-17-5p, hsa-miR-425-3p, hsa-miR-34b-3p, hsa-miR-7-5p, hsa-let-7b, hsa-miR-125b-5p, hsa-miR-484, hsa-miR-29a-3p,
hsa-miR-99b-3p, hsa-miR-29c-3p, hsa-miR-584-5p, hsa-miR-218-5p, hsa-miR-21-5p, hsa-miR-181a-5p, hsa-miR-93-5p
